Organism: Danio rerio
Source: Alliance of Genome Resources disease annotations
Evidence codes: IEA electronic annotation

Associated genes (1):
- fzd2 (frizzled class receptor 2): implicated via orthology, IEA based on FZD2 (Hsa)

Disease: omodysplasia 2
An omodysplasia that is characterized by shortened humeri, dislocated radial heads, shortened first metacarpals, craniofacial dysmorphism, and variable genitourinary anomalies and that has material basis in heterozygous mutation in the FZD2 gene on chromosome 17q21.
Identifier: DOID:0080845
Synonyms: FZD2-RELATED CONDITION; OMOD2; omodysplasia, autosomal dominant
Parent terms: is a autosomal dominant disease; is a omodysplasia; is a Facies
